Hemoglobin F Disease
Homo sapiens, DisGeNET, curated associations

UMLS: C0019025
Class: Disease or Syndrome

Associated genes (15):
- HBB (hemoglobin subunit beta): score 0.60; CTD, ORPHANET; 7 papers
- HBG1 (hemoglobin subunit gamma 1): score 0.40; ORPHANET; 2 papers
- HBG2 (hemoglobin subunit gamma 2): score 0.40; ORPHANET; 3 papers
- HBA2 (hemoglobin subunit alpha 2): score 0.36; CTD; 1 papers
- KLF1 (KLF transcription factor 1): score 0.32; ORPHANET; 1 papers
- CAD (carbamoyl-phosphate synthetase 2, aspartate transcarbamylase, and dihydroorotase): score 0.30; CTD; 1 papers
- DHODH (dihydroorotate dehydrogenase (quinone)): score 0.30; CTD; 1 papers
- EPO (erythropoietin): score 0.30; CTD; 1 papers
- LCN2 (lipocalin 2): score 0.30; CTD; 1 papers
- TFR2 (transferrin receptor 2): score 0.30; CTD; 1 papers
- TFRC (transferrin receptor): score 0.30; CTD; 1 papers
- UMPS (uridine monophosphate synthetase): score 0.30; CTD; 1 papers
- CACNA1H (calcium voltage-gated channel subunit alpha1 H): score 0.30; CTD; 1 papers
- HAMP (hepcidin antimicrobial peptide): score 0.30; CTD; 1 papers
- HBB-LCR: score 0.30; CTD; 0 papers
